Organism: Homo sapiens
Source: MSigDB 2026.2.Hs, Human Phenotype Ontology

Members (9):
- COL2A1 (collagen type II alpha 1 chain)
- FZD4 (frizzled class receptor 4)
- ZNF408 (zinc finger protein 408)
- NDP (norrin cystine knot growth factor NDP)
- LRP5 (LDL receptor related protein 5)
- NR6A1 (nuclear receptor subfamily 6 group A member 1)
- NHEJ1 (non-homologous end joining factor 1)
- LRIT3 (leucine rich repeat, Ig-like and transmembrane domains 3)
- CTNNB1 (catenin beta 1)

Gene set: HP_RETINAL_PERFORATION
Retinal perforation. A hole through the whole thickness of the retina, associated with trauma. [https://orcid.org/0000-0002-0736-9199]
Exact source: HP:0011958
